Organism: Homo sapiens
Source: miEAA, NPInter precursor

microRNAs (1):
hsa-mir-6766

microRNA set: NONHSAG045479
